microRNA set: Baz2b
Species: Mus musculus
Database: miEAA, miRTarBase mature

microRNAs (9):
mmu-miR-136-5p, mmu-miR-30e-5p, mmu-miR-425-5p, mmu-miR-466d-5p, mmu-miR-466f, mmu-miR-466f-5p, mmu-miR-466i-5p, mmu-miR-466k, mmu-miR-466l-5p
